GO term: pons development
Species: Bos taurus
Database: Gene Ontology annotations
Description: The process whose specific outcome is the progression of the pons over time, from its formation to the mature structure. The pons lies above the medulla and next to the cerebellum. The pons conveys information about movement from the cerebral hemisphere to the cerebellum.
Identifier: GO:0021548
Parent terms: is a animal gross anatomical part developmental process; part of metencephalon development
Child terms with annotated genes: abducens nucleus development (1); facial nucleus development (1)
Aspect: biological process
Evidence codes: IEA electronic annotation

Genes annotated directly (1):
- UQCRQ (ubiquinol-cytochrome c reductase complex III subunit VII): involved in, IEA

Further genes annotated to more specific terms (1):
- ATF2 (activating transcription factor 2)
